cellular response to hyperoxia
Xenopus laevis, Gene Ontology annotations

Any process that results in a change in state or activity of a cell (in terms of movement, secretion, enzyme production, gene expression, etc.) as a result of a stimulus indicating increased oxygen tension.

Identifier: GO:0071455
Synonyms: cellular response to hyperoxic stress; cellular response to increased oxygen tension
Parent terms: is a cellular response to increased oxygen levels; is a response to hyperoxia; is a cellular response to chemical stress
Aspect: biological process
Evidence codes: ISS sequence or structural similarity

Genes annotated directly (1):
- foxo1.L (forkhead box O1 L homeolog): acts upstream of or within, ISS
